Set: Macacine alphaherpesvirus 1 DNA replication origin-binding helicase (gene: UL9)
Species: Homo sapiens
Database: Enrichr library Virus-Host PPI P-HIPSTer 2020
Set type: human proteins that interact, or are predicted to interact, with a virus or viral protein
Resource: http://phipster.org/

Genes (60):
- EIF4A3 (eukaryotic translation initiation factor 4A3)
- YWHAZ (tyrosine 3-monooxygenase/tryptophan 5-monooxygenase activation protein zeta)
- PDCD4 (programmed cell death 4)
- DDX42 (DEAD-box helicase 42)
- SUMO2 (small ubiquitin like modifier 2)
- ABCC5 (ATP binding cassette subfamily C member 5)
- UBD (ubiquitin like modifier D)
- ISG15 (ISG15 ubiquitin like modifier)
- DHX9 (DExH-box helicase 9)
- DDX10 (DEAD-box helicase 10)
- ABCB4 (ATP binding cassette subfamily B member 4)
- RECQL5 (RecQ like helicase 5)
- YWHAG (tyrosine 3-monooxygenase/tryptophan 5-monooxygenase activation protein gamma)
- ABCB9 (ATP binding cassette subfamily B member 9)
- DDX18 (DEAD-box helicase 18)
- ABCB11 (ATP binding cassette subfamily B member 11)
- YWHAB (tyrosine 3-monooxygenase/tryptophan 5-monooxygenase activation protein beta)
- ABCC6 (ATP binding cassette subfamily C member 6)
- MSH2 (mutS homolog 2)
- EIF4A1 (eukaryotic translation initiation factor 4A1)
- ABCC9 (ATP binding cassette subfamily C member 9)
- ABCC8 (ATP binding cassette subfamily C member 8)
- PKM (pyruvate kinase M1/2)
- PAICS (phosphoribosylaminoimidazole carboxylase and phosphoribosylaminoimidazolesuccinocarboxamide synthase)
- MAGOH (mago homolog, exon junction complex subunit)
- HSPA4 (heat shock protein family A (Hsp70) member 4)
- DDX23 (DEAD-box helicase 23)
- DDX55 (DEAD-box helicase 55)
- YWHAE (tyrosine 3-monooxygenase/tryptophan 5-monooxygenase activation protein epsilon)
- DDX5 (DEAD-box helicase 5)
- BRCA1 (BRCA1 DNA repair associated)
- ABCC2 (ATP binding cassette subfamily C member 2)
- EIF4G3 (eukaryotic translation initiation factor 4 gamma 3)
- DDX56 (DEAD-box helicase 56)
- APP (amyloid beta precursor protein)
- DDX47 (DEAD-box helicase 47)
- GRB2 (growth factor receptor bound protein 2)
- ABCA9 (ATP binding cassette subfamily A member 9)
- ATM (ATM serine/threonine kinase)
- STAT3 (signal transducer and activator of transcription 3)
- STAT1 (signal transducer and activator of transcription 1)
- EP300 (EP300 lysine acetyltransferase)
- ESR1 (estrogen receptor 1)
- DDX21 (DExD-box helicase 21)
- ABCC10 (ATP binding cassette subfamily C member 10)
- CTNNB1 (catenin beta 1)
- SRC (SRC proto-oncogene, non-receptor tyrosine kinase)
- DDX59 (DEAD-box helicase 59)
- PTK2 (protein tyrosine kinase 2)
- VCP (valosin containing protein)
- CFTR (CF transmembrane conductance regulator)
- ABCC3 (ATP binding cassette subfamily C member 3)
- PTK2B (protein tyrosine kinase 2 beta)
- ABCG8 (ATP binding cassette subfamily G member 8)
- YWHAQ (tyrosine 3-monooxygenase/tryptophan 5-monooxygenase activation protein theta)
- ABCC4 (ATP binding cassette subfamily C member 4 (PEL blood group))
- BAG3 (BAG cochaperone 3)
- UBC (ubiquitin C)
- YWHAH (tyrosine 3-monooxygenase/tryptophan 5-monooxygenase activation protein eta)
- MSH6 (mutS homolog 6)
